microRNA set: L-lysine transmembrane transport (GO:1903401)
Species: Homo sapiens
Database: miEAA, GO Annotations indirect mature

microRNAs (42):
hsa-miR-6728-3p hsa-miR-548c-3p hsa-miR-7-5p hsa-miR-3926 hsa-miR-5589-5p hsa-miR-6727-3p hsa-miR-193b-3p hsa-miR-195-5p hsa-miR-16-5p hsa-miR-619-5p hsa-miR-3176 hsa-miR-6516-5p hsa-miR-24-3p hsa-miR-1976 hsa-miR-4786-5p hsa-miR-4731-5p hsa-miR-218-5p hsa-miR-4279 hsa-miR-455-3p hsa-miR-4252 hsa-miR-3186-5p hsa-miR-548s hsa-miR-6807-5p hsa-miR-6849-3p hsa-miR-375-3p
hsa-miR-6499-3p hsa-miR-1227-3p hsa-miR-378a-3p hsa-miR-4722-3p hsa-miR-3190-5p hsa-miR-3922-3p hsa-miR-15a-5p hsa-miR-6720-3p hsa-miR-15b-5p hsa-miR-1295b-3p hsa-miR-423-3p hsa-miR-6506-5p hsa-miR-6771-3p hsa-miR-668-5p hsa-miR-6747-3p hsa-miR-5089-5p hsa-miR-4537
